Organism: Homo sapiens
Source: Harmonizome dataset Pathway Commons Protein-Protein Interactions
Set type: interacting protein
Association: protein-protein associations from low-throughput or high-throughput protein-protein interaction data
Measurement: association by data aggregation

Genes (3):
ARL14, MYO1E, UBC

Set: ARL14EP
ADP-ribosylation factor-like 14 effector protein. The protein encoded by this gene is an effector protein. It interacts with ADP-ribosylation factor-like 14 [ARL14, also known as ADP-ribosylation factor 7 (ARF7)], beta-actin (ACTB) and actin-based motor protein myosin 1E (MYO1E). ARL14 is a small GTPase; it controls the export of major histocompatibility class II molecules by connecting to the actin network via this effector protein. [provided by RefSeq, Sep 2014] (NCBI Entrez Gene Database, 120534)
Link: http://www.ncbi.nlm.nih.gov/gene/120534
